# angiotensin receptor binding

Organism: Bos taurus
Source: Gene Ontology annotations
Aspect: molecular function
Evidence codes: IBA biological aspect of ancestor; IEA electronic annotation

Binding to an angiotensin receptor.

Genes annotated directly (1):
- ARRB2 (arrestin beta 2): enables, IEA; IBA

Identifier: GO:0031701
Parent terms: is a G protein-coupled receptor binding
